Disease: congenital myopathy 10B
Species: Rattus norvegicus
Database: Rat Genome Database disease ontology annotations
Description: A congenital myopathy that is characterized by infantile- or childhood-onset myopathy, areflexia, dysphagia, and respiratory distress that usually requires nocturnal ventilation and that has material basis in homozygous or compound heterozygous mutation in the MEGF10 gene on chromosome 5q23. Biallelic mutation in the MEGF10 gene also causes a more severe congenital myopathy with overlapping features.
Identifier: DOID:0081345
Synonyms: CMYO10B; CMYP10B; congenital myopathy 10B, mild variant; myopathy, areflexia, respiratory distress, and dysphagia, early-onset, mild variant
Parent terms: is a autosomal recessive disease; is a congenital myopathy
Evidence codes: ISO sequence orthology

Genes annotated directly (1):
- Megf10 (multiple EGF-like domains 10): ISO from OMIM; ISO from ClinVar PMID:22371254
